Phenotype: pheromone sensitivity: absent
Species: Saccharomyces cerevisiae S288C
Database: Saccharomyces Genome Database phenotype annotations
Description: Sensitivity to mating pheromones produced by cells of the opposite mating type.
Child terms with annotated genes: pheromone sensitivity: absent (WHWLQLKPGQPMY) (7)

Genes whose perturbation gives this phenotype (1):
- STE4 (G protein subunit beta): conditional, classical genetics, elevated temperature (34°C) | alpha-factor PMID:6993497

Further genes annotated to more specific terms (7):
- SIR3 (chromatin-silencing protein SIR3)
- SIR4 (chromatin-silencing protein SIR4)
- STE11 (mitogen-activated protein kinase kinase kinase STE11)
- STE12 (homeodomain family transcription factor STE12)
- STE2 (alpha-factor pheromone receptor STE2)
- STE5 (Ste5p)
- STE7 (mitogen-activated protein kinase kinase STE7)
